# TBXT (T-box transcription factor T)

Organism: Homo sapiens
Source: ChEA3, ReMap ChIP-seq library
Content: genes near the strongest ChIP-seq peaks of the factor, merged over experiments

Putative targets (1448):
MT-TR, MT-ND4L, MT-ND4, MT-ND3, MT-TG, MT-TH, MT-TS2, MT-TL2, MT-CO3, MT-ND5, MT-ATP6, MT-ATP8, MT-TK, MT-CO2, MT-TD, MT-TS1, MT-CO1, MT-TY, MT-TC, MT-TN, MT-TA, MT-TW, MT-ND6, MT-TE, MT-CYB,
MT-ND2, MT-TM, MT-TQ, MT-TI, MT-ND1, MT-TL1, MT-TT, MT-TP, MT-RNR2, MT-TV, MT-RNR1, MT-TF, MIR302B, MIR302C, MIR302A, MIR302D, MIR367, LINC01331, TSKU, ALPK2, RNU6-236P, IGF2BP1, HEXIM1, CDC42EP4, DUSP6,
PAPPA-AS2, HEXIM2, ZGRF1, LARP7, MRPS23, LINC01124, SP5, EOMES, FZD2, TCF20, MESP2, LINC02028, ROR2, CER1, FLNB, CECR3, LINC02084, ETS1, CLYBL-AS2, GSC, ZNF436, ZNF436-AS1, ARL4D, RNU6-1137P, MESP1,
TNS4, PLXNA2, ZFP36L1, NR6A1, HEXB, FOXB1, ZIC5, LINC01625, GATA4, EGFLAM-AS3, CBX3, ENC1, ERBB2, HNRNPA2B1, PLCD3, MAGEB2, ZIC2, RNU6-470P, LINC00261, RN7SKP247, ACBD4, ACTB, HAS2, DEDD, LINC02435,
LINC01883, PRTG, FZD7, RN7SL204P, ZNF462, NTN1, APLNR, FOXCUT, MIR5584, GATA6, LINC01210, LINC00910, GATA6-AS1, FOXC1, SKIDA1, PGAP3, MLLT10, RNU6-702P, AXIN2, OLFML2A, RNU2-4P, FOXA2, NODAL, HAS2-AS1, RNU6-842P,
HOXB1, LINC01315, NRP2, BMPER, FGFR2, NUDT8, MSGN1, FGF8, CDH2, HOXB2, SCD5, CUEDC1, HOXB-AS1, LINC02140, CRABP2, FSCN1, CRIPTO, MIR6827, UFC1, HOXB-AS3, TLE2, AMOTL2, TBX3, LINC02240, ARAP1-AS1,
CSK, F2RL1, RNU6-1109P, SPRY4-AS1, SNORD42B, ZCCHC3, RPL23A, MIR2117HG, SPRY4, MBD2, MIR2117, SNORD4A, WNT8A, PRAC2, MIR3185, SNORD42A, PRAC1, USP21, SNORD4B, RAB34, RNU6-406P, ISL1, NPM3, NEK8, PDE2A,
ZSWIM6, ME3, SPRY2, ARAP1-AS2, HOXB13, KIFC3, HOXB-AS2, RN7SKP169, TLCD1, LINC02280, LRRC2, GULP1, MIR561, CHD9, LINC02214, MIR5089, EVX1, SNORA108, LRRC1, ZIC3, SFRP1, YAP1, PDGFRB, LINC01649, RNU6-565P,
VEZF1, FLRT3, MIXL1, TBXT, LINC01629, PFDN2, NIT1, GREP1, LEMD2, SOX14, ISG20L2, METTL25B, RPRML, SNORA37, PAX7, COMMD7, SIPA1L2, PKMYT1, PROCA1, PTPRG, PCDHGC5, TLE1, SMAD3, SMC6, SH2B3,
EVX1-AS, RN7SL356P, SNUPN, TMC7, MAGEB3, LINC00384, C20orf96, MIR4648, MIR10A, TMEM132E, FMOD, FGF17, RNU6-752P, HOXB4, SALL2, MMP15, PDHB, ZNF710-AS1, KRT18, PPP1R16A, ASS1, MIR4513, LIN28A, FZD10-AS1, MRPL24,
OAF, IGF2BP3, CDX1, FZD10, RAB15, SOX12, MIR1915HG, RNU6-895P, FOXH1, KRT8, MIR4429, SEMA3E, NCAM1-AS1, DPH1, OTX2, MIR1915, MIR106A, LINC01914, PRCC, GATA3-AS1, GATA3, CNKSR3, RPL13A, LGI1, SERPING1,
MIR18B, SNORD32A, PCDHGC4, CACHD1, RN7SKP122, MIR4710, RNU6-20P, SNORD33, KIF26A, PNMT, SNORD34, PPOX, SNORD35A, KLF6, MIR20B, STRA6, MIR5702, TFG, MIR19B2, GAPLINC, CNTFR, TMEM132E-DT, RN7SKP16, MIR92A2, DUSP5,
OTX2-AS1, DNMT3B, ID3, RNU6-460P, MIR363, PANCR, LINC00880, PAQR4, LZTS1, LIFR, DMTN, PMEPA1, NKILA, SOX17, RNU6-304P, ENO1, ENO1-AS1, PLEKHG6, PKNOX2, RPS11, PKNOX2-AS1, RTN4RL1, MDK, ROR1, STRN3,
RNU7-6P, MIR4306, LINC03042, ZNRF3-IT1, VMA22, LINC00385, IMP4, PLEKHG3, ADGRF4, BAMBI, MACROH2A2, CHRM4, AP4S1, SNORD35B, GPT, RUNX1T1, RNU6-347P, PTK7, METTL3, MIR4316, SLC38A8, RIPPLY2, TBX10, LINC01780, RNF43,
PPP1R3B, NAA80, HYAL3, LINC01140, LINC01475, ANGPTL2, SEMA3B-AS1, CNTFR-AS1, SEMA3B, ISYNA1, ASIC4, PPRC1, RNA5SP75, LOXL1, MIR4740, LDB1, FAM222A, TLE5, SCGB3A2, OGFRL1, PSD2-AS1, CLYBL-AS1, CCBE1, KREMEN2, IFRD2,
TGFA-IT1, LOXL1-AS1, BAHCC1, LEFTY1, OVCA2, RAP1GAP, MIR6872, MIR130A, EPHA4, MLN, RNA5SP432, FOXP4-AS1, HAND1, TCAP, LSMEM2, MPZL1, ROPN1L, KCNK16, NES, ARHGAP10, NKX2-3, PHLDA1, RNU6-384P, OGFRP1, HNRNPR,
RNU6-826P, EPHB3, IER2, STX10, LINC00554, SPRED2, MIR4688, MYOZ3, SAE1, RHOF, SPRED1, ZC3H4, SOX2, MRPL48, CDX2, MYC, DSCAML1, TRIM71, FGF4, HES1, RNU5A-8P, LINC02069, BCL11B, MIR6131, ERC2-IT1,
PCIF1, MIR150, GIP, MIR3188, LINC01089, ADGRF2P, SLC47A1, JUND, PIM2, RASL10B, VCL, ETV5, DNASE1L3, SSBP3, MN1, EBF2, IGDCC4, SETD1B, GMPPA, MIR6741, AJAP1, LINC02122, SFRP5, MIR3605, BHLHE40-AS1,
FBXL19, PCED1B, RNF157-AS1, CASC11, GRN, CLDN9, LMX1B, FBXL19-AS1, AMIGO2, CYB5R4, PYCR2, IL17RD, SCD, LINC00251, RNU6-153P, PTPN18, STAG2, FOXP4, JUP, MIR4654, KIF26B-AS1, ZC3H6, MIR326, TAF15, LINC01152,
FOXJ1, GOSR2, RNA5SP257, EPHA2, RN7SL461P, MIR6728, BHLHE40, LINC00430, LNPEP, TM9SF4, ETS2, SP2, PTCH1, LINC02051, MIR132, RNU1-75P, RNU6-1204P, DDIT4, PTMA, TNFRSF1A, SATB2-AS1, ROCR, PPP1R9B, MIR212, SCOC,
MRPL44, NOD1, SMAD6, FNTB, PER1, RNA5SP165, SLAMF1, PIM1, ARRB1, RN7SL68P, LRRC2-AS1, LMNA, RN7SL474P, BUB1, XIST, MIR6883, RN7SKP94, LZTS1-AS1, CIB4, LMNB1-DT, MEX3A, TRAF3IP2-AS1, LMNB1, ADAMTS10, ZNF764,
TMEM132B, GPC4, LIG4, ABHD13, PODXL, REV3L, POU2F3, ELN, CCDC33, GFPT2, ZNF608, SNORA74A, EXOC7, SLC33A2, WDFY1, ZNF521, CYP1B1, MIR3918, TMEM167B, EGFLAM, ZNF532, DMBX1, KIFC2, RNA5SP114, LMCD1,
TRAF4, TCF4-AS2, SDC4, RNA5SP87, C5orf63, RNU6-971P, MIR129-1, SNX33, IRF2BPL, AHDC1, ZFTRAF1, LRRTM1, KAZN-AS1, NRDE2, PRKG1-AS1, DKK1, DAPK1-IT1, NUAK2, VAMP2, RNU7-88P, RPP25, CA11, KCTD6, RN7SL391P, TMEM100,
TAF13, SCAMP5, COL5A2, SLC35A2, HM13-AS1, RN7SL108P, RNU6-228P, MIR9-1HG, NR2F1, LINC01894, ANKK1, MIR4300HG, SGCA, SNORD83B, ENDOV, UBE2D2, RNU6-888P, GLB1L3, MIR7845, LINC02898, LINC02205, ESRRB, NAV2-AS2, DMRTB1, RNU6-440P,
IMP3, MECOM, KCNJ5, DDX42, AIDA, NDUFV1, RN7SL208P, EGFLAM-AS2, HDGF, SNORA74D, RNU6-1148P, LFNG, NNAT, IGSF21-AS1, NDUFV1-DT, DGKQ, PIP4P2, IDUA, TOB2, FLT3LG, VCAN, BROX, VTRNA2-2P, RNU6-61P, PAX2,
LINC01840, SLC45A3, FCGRT, LINC02052, SNORD83A, RPL17, RPL17-C18orf32, MIR708, ALDH3A2, ZNF683, HIC1, SCARNA21, RNU6-487P, MIR575, P3H4, LINC02288, TNFRSF12A, FKBP10, RNA5SP136, CTBP2, KLF7, SNORD58B, TMEM91, RNU7-104P, MIR1244-1,
SPESP1, URM1, ETV4, NOG, NUCKS1, ST3GAL2, GMNC, MIR4529, NOLC1, TTN, PRDM1, SNORD58A, LINC02079, CASP6, TGFB1, ALKBH2, FGFR1, ZNF609, CCDC47, ATP2B4, DRC7, MIR4472-2, MIR1587, PTP4A2, RNA5SP328,
GLRA4, ST8SIA6-AS1, RNU1-80P, HOXB5, CYP1A2, PTMS, LINC02275, DDIT4-AS1, HYAL1, ZNF319, NAV2-AS3, CCNG2, SNHG4, RIPK4, CLDN6, YPEL5, B9D2, LRP10, SNORD58C, WWOX-AS1, RNU6-793P, HUS1, UNG, RAB6A, NR2F1-AS1,
RIPPLY1, FBLN1, CDCA7L, RNU6-318P, FAM24B, MIR4674, TMEM200B, DACT1, TRERNA1, NALT1, UBE2L6, B4GALT3, H4C5, IQCN, FXYD2, NFILZ, ODF4, RNU2-13P, ZMYND8, LINC00881, SMPX, CTF1, TCF7L2, MIR1539, NOTCH1,
KAT7, GADD45G, C18orf32, USB1, LINC01273, BLCAP, DAPK1, OTX1, GAS6-DT, PACC1, ZNF423, GAS6, LINC02212, PROZ, SNORD43, LINC02235, BCL9, NPM2, WDR25, SLC26A1, FAM117A, CTIF, NEK2, ACAD8, THYN1,
EXT1, LRIG3, WARS1, RNF227, TRIM29, OLMALINC, MIR378H, ZNF615, TM4SF18, HOXA2, LINC01359, SAMD14, TBC1D2, RN7SL546P, FLNB-AS1, CA4, ANP32A, HOXA-AS2, BRAT1, RNA5SP85, CPA1, TMEM63A, PCDHGC3, ZNF385A, CXXC1,
FZD8, RN7SL300P, KCNC1, MEOX1, RNU6-1151P, MIR4683, CLP1, RNA5SP180, ZNF335, RN7SL215P, SEMA4C, BCL7C, FAM240A, FBXW7, NDUFV2, MBNL1-AS1, SH3PXD2A, MLF2, MIR4453HG, SLC20A1, RPL3, IER5, TRDMT1, LRRC8D, SIPA1L3,
RNU7-143P, SRP9, MARK4, MIR4730, MIR4453, ERICH2, CCDC85C, GEMIN7, CRYBA2, EFNB1, ITGA5, MBD1, SLC25A39, FAM124A, LINC01186, WDR87, ATOH8, LHX4, CD82, MRC2, H3C6, THOC6, MIR4785, LEFTY2, LINC02026,
ST6GALNAC3, SYNDIG1L, WSCD2, MGA, YPEL4, ARF1, LINC01307, MIR6814, HCFC1R1, CA2, LNCNEF, HES7, RN7SL426P, SALL4, JADE1, CLDN2, ZNF614, RN7SL121P, MIR375, LINC00454, SYS1, RNGTT, HNRNPD, MYOSLID, OSBPL1A,
H2BC8, MIR5579, DBP, H2AC8, MIR762, MIR548AO, MIR548B, MIR624, CXCL12, FYN, S100A10, PITX2, IGFBP4, MIR1203, NEUROG3, DCAF5, RNU6-416P, RNU6-1067P, B3GALT5-AS1, ANGPT2, KCNJ12, CA3-AS1, SYS1-DBNDD2, SRI, TGFBR3,
FAM171A2, EIF4A2, RARG, MIR4312, LIN54, PHF21B, LINC02192, JHY, NR4A1, HRH2, DENND1B, H2BC7, LINC00092, RNA5SP84, NTN5, ARAP3, CLTC, CAMK2A, GAS2L1, SETBP1, H2AC7, IQCE, L1TD1, ZNF747, RNF182,
BCOR, CHGB, ZNF296, PXDN, NCAM1, IDH2, ACIN1, CNOT8, SRSF1, FBLN2, LINC01198, PKDCC, LSM4, GEMIN7-AS1, IL1RAPL1, C14orf119, IDH2-DT, SNHG16, LCA5, ZNF649, TENM4, RNU6-23P, RNA5SP451, HOXA1, SAT2,
PSKH2, KCNQ5, RNA5SP292, KCNA5, PPP1R37, NANP, INF2, CLYBL, FABP7, ZNF337-AS1, RNU1-83P, RN7SKP250, HOTAIRM1, UBALD1, RNU6-175P, TIMM10, RN7SL263P, IKZF2, NAA38, SNORD2, LINC00941, MIR5093, SIL1, LINC01154, SFSWAP,
MATR3, EPHA7, CHAF1A, LEF1-AS1, SUN5, BPIFB2, TNP1, FGR, SMTNL1, SNAI1, TYRO3, RNU6-400P, SNORD1C, CHD3, SPDEF, CCDC160, LINC02527, LINC01264, RN7SL605P, C13orf42, IL6, RNU6ATAC20P, MYOD1, GBX2, TK1,
FGF19, SH3GL1, TCERG1L, MED25, AFMID, H3C4, PRSS56, RNU1-108P, CHRND, TENM3, FUZ, SCARNA2, CBARP, TMEM11, NECTIN1, FXR2, SLC43A1, KLHDC9, MGRN1, ATP5F1D, KCNQ5-IT1, ZC3H8, RN7SL39P, MIDN, SNORD118,
LTBR, HPN, ERAL1, CYGB, FAXDC2, LINC02038, MIR219A2, VANGL1, SRCAP, SHBG, PDLIM7, LEF1, FAM222B, MIR1248, SNORA81, RNA5SP151, TRMT2B, RECQL4, LARGE2, ORAI3, SGSM2, MIR567, TSR1, INSM1, RN7SL649P,
ITPKB-AS1, AADAT, ZNF688, MDS2, LRRC14, SMPDL3A, RNU6-1304P, UNC5A, PAX5, TNRC18, TPI1, RBP1, ARHGEF15, LRRC23, LINC01451, SNORA63, SSPN, SMIM24, MIR3175, PPP1R12A, MIR5787, ARGLU1-DT, RAB25, HOPX, UBR5,
UBE2T, RN7SL594P, POU2F1, CEBPE, SETD4, PPP1R12A-AS1, PPP1R12B, MIR623, SLC46A1, P2RX6, SNORA4, FGF6, SNORD1B, IFITM3, ADORA2B, CUZD1, IGDCC3, USP5, WSB2, CDC6, CCDC182, CDCA3, PEX16, RNU6-1035P, DLGAP1-AS1,
ABHD6, GOLGA7B, LINC00892, SNORD1A, FSHR, LINC00452, DIAPH3, LINC02694, IL4R, CATSPERG, CRMP1, SLC6A1, LINC01356, HAPSTR1, MIR1204, TLE6, VWA5A, SKAP1-AS1, POLI, PIEZO1, RN7SL573P, GOLGA7B-DT, FGFRL1, COBL, LINC00974,
MMP14, RNU6-715P, PRICKLE1, LINC02422, C14orf93, RNU6-359P, DPEP2NB, TIFAB, PCAT18, ZNF114, C10orf71-AS1, C10orf71, FAM181B, H4C2, CCDC169-SOHLH2, CCDC169, LIPM, SCNN1A, GNAI2, RNA5SP48, MYORG, KLF7-IT1, RNU7-29P, MIR152, BRD10,
ATAD2, PCTP, IRF3, MIR4665, RNU6-1105P, SMC3, CBX1, C6orf141, SNORA10B, RIN1, LINC00543, PIK3C2B, SP8, CYP1B1-AS1, DMBT1, MRPL2, STRADA, HYAL2, LINC02094, NAB1, NIPAL2, CPVL, IQCJ-SCHIP1-AS1, LINC02141, BCL2L12,
PSMB5, ZNF524, PERP, NTAQ1, LINC00896, SPOP, PREX1, ART5, LINC01063, UTRN, ARHGAP12, RNU2-71P, NIPA2, C16orf96, MYBPH, HSPE1, SBK2, TBC1D17, RN7SL79P, CDK15, LINC02538, HSPE1-MOB4, CSPP1, ABCC3, LRP6,
RNU6-1176P, ECM1, FALEC, COPZ2, MIR6800, MIR4325, FIZ1, CCNI2, GCSAM, MIR1286, CP, RN7SL776P, CMKLR2, PTOV1, LZTS3, NIPSNAP1, PHC3, HNRNPA3, SPART-AS1, MIR4444-1, RN7SL30P, AP4B1, DCLRE1B, URAD, PTOV1-AS1,
PEMT, THAP7, TTC19, KCNK17, HS1BP3-IT1, BTBD2, RNU6-1187P, FNIP1, FAM177B, TMEM31, PEDS1, H3C2, SNORA70C, ALOXE3, LINC02450, ZSWIM7, ATP5PD, ZBTB40, SRSF2, MIR636, JMJD6, METTL23, MFSD11, PINX1, PEDS1-UBE2V1,
SNX11, LAG3, THAP7-AS1, MTFR1L, PVT1, PMAIP1, ZFYVE28, PPP1R3E, HOMEZ, BCL2L2, MAGEB4, CEBPB, USP31, PPP2R5A, CFAP99, FGFR3, RCOR1, BCL2L2-PABPN1, E2F2, MRPS15, SIX3, WDFY2, PRMT1, GLI1, SIX3-AS1,
LINC01571, ID1, PELI2, B3GNT5, WWP1, CHEK2, HSCB, FRMPD3-AS1, BHLHE41, PNKP, H1-3, SLC61A1, PDIA5, STX3, ZNF865, TUSC7, RNA5SP301, SOCS4, MIR4286, ART1, CAPN3, MIR4749, SRSF4, WDHD1, AKT1S1,
PIK3CB, CEBPB-AS1, PPP4R3B, HFM1, TNS1, RNU4ATAC8P, TMEM222, SHISAL2B, ACY3, NRROS, PIGX, BMP7, MIR6784, DHX8, ETFB, RNY1P6, AFM, DLGAP1-AS2, DNAJC10, SERP2, SPSB4, RN7SL325P, MAP3K7, DMAC1, DPEP2,
CNDP2, RN7SL272P, LINC02048, MIR6777, ADGRG3, SYNGR2, MIR4505, HM13, SALL1, SMCR2, RAI1, CD164, SLC35F1, EFNA3, H4C4, BOC, H2AC4, RNU6-535P, CDC37, PDE4A, MIR33B, HSPB8, PKD1L1, DHDDS, CDKN2AIP,
ID2-AS1, SULF2, TMBIM1, LINC01101, ENTPD6, TRABD2B, CD44, USP24, ELF2, FRZB, LRRC30, KRT19, C8orf58, RNA5SP147, HAUS1, KCTD8, ATP5F1A, WNT3A, H4C7, IGFALS, SPSB3, RNF207, SOX13, H4C6, FLNC,
MAD2L1BP, MIR1181, LINC01079, CD248, RNU1-52P, H3C8, RNU5F-7P, PELP1, HMSD, GTPBP2, ITPKB-IT1, NDUFS2, SATB2, SELENON, TSPAN8, POFUT3, PTOV1-AS2, TMEM107, MIR3138, PSMB11, CHI3L1, TMEM198, DKK3, RNU6-1043P, SUCLG2-DT,
SLC7A13, SUCLG2, LINC01767, TFRC, KCNAB3, CREBL2, ACE, VAMP5, RNF181, TP53, COQ9, RN7SKP200, RANBP6, PARP8, HAGLROS, CHPF, CIAPIN1, CLDND2, CNGA3, USP39, PLXND1, SFRP2, MIR4422HG, TRA2B, ZEB2-AS1,
GNA14-AS1, ADAMTS4, ZNF787, PHF5A, TOMM34, INHBE, RNU6-376P, ATP9A, MCHR1, TMEM150A, GLI3, HOXD1, RNU6-1122P, ST6GALNAC2, GPR84, SETD5, THUMPD3-AS1, MIR7704, H3C7, MAZ, HAGLR, TPGS1, COL1A1, CCR7, BTBD10,
MIR1255A, SLC25A37, CD40LG, PC, ACO2, C1orf21, CHD2, H2BC10, TMEM245, SSBP4, RNA5SP124, FEV, H4C1, NDRG3, PROX1, PACRG-AS1, CDK18, DNAH7, NAPA, DDX28, MIAT, LINC00501, H2BC9
